Gene set: regulation of defense response to virus
Species: Homo sapiens
Database: Harmonizome dataset GO Biological Process Annotations 2015
Description: Any process that modulates the frequency, rate or extent of the antiviral response of a cell or organism. (Gene Ontology, GO_0050688)
Link: http://amigo.geneontology.org/amigo/term/GO:0050688
Set type: biological process

Genes (78):
TRAF3, IFNLR1, CD8B, MICB, RNF216, HTRA1, CD28, TNFAIP3, AP1G1, CGAS, IL27, BIRC3, TSPAN6, TRIM38, ARF1, PYCARD, ATP6V1H, PCBP2, IRF3, DHX58, USP17L2, LCK, C1QBP, CD4, DOCK2,
IL15, AP2A2, DDX60, TRAF3IP2, AIM2, PPM1B, TRIM15, IL2RA, SMURF1, IL12RB1, AP2S1, AP2B1, APOBEC3F, TSPAN32, HERC5, HCK, FYN, SIN3A, ANKRD17, TARBP2, AP1M2, CD247, IL4, IL12B, RIGI,
AP2A1, NLRX1, AP1M1, MUL1, BIRC2, EIF2AK2, IFIT1, IL23A, ELMO1, MAVS, AP1S3, ITCH, STING1, ELMOD2, CD37, PAK2, PACS1, AP1B1, AP2M1, APOBEC3G, LILRB1, AP1S1, IL23R, AP1S2, B2M,
PM20D1, RAC1, IFT54
